# Inflammatory breast cancer

Organism: Homo sapiens
Source: Enrichr library Rare Diseases AutoRIF ARCHS4 Predictions
Set type: genes associated with a disease
Resource: https://amp.pharm.mssm.edu/geneshot/

Genes (200):
SUSD6 TNFAIP8 TRIM25 C1QC CCR5 LHFPL2 CTSL IFI30 PLAUR MSC SQOR PIM3 METRNL NINJ1 EMILIN2 ZNFX1 IL1RN CASP5 RNF19B SIGLEC9 ADGRE2 MMP19 AP5B1 SBNO2 FTL
CEBPB FTH1 PRKCD ADPRH TRIP10 TLR2 STAT5A SOD2 ABCD1 FOSL2 SLAMF7 TYMP DUSP5 ELL C3AR1 RAB20 CSF1R PPP1R18 C1QA TAP1 IL10 FERMT3 ITGAX LILRB3 CLEC5A
N4BP1 TNFRSF1B SIGLEC1 NPL CAPG TNIP1 GPR84 SOCS1 SPI1 SPHK1 CXCL16 SRC FOLR2 SPSB1 IL27 DRAM1 RAB35 TYROBP NFKBIE HELZ2 LITAF CLCF1 PIK3AP1 PLEKHO2 ACP5
TRAF1 CCL3L3 ACSL1 MAN2B1 LILRB5 OGFR PTPN1 BCL3 RAPGEF1 VAV1 STAB1 PIK3R5 TCIRG1 UNC93B1 SLAMF1 CH507-9B2.1 IFIH1 LAP3 CMPK2 RIPK1 KCNN4 RELB PFKFB3 RAB7B CTSB
GRAMD1A TNF CD4 CXCL8 LILRB1 ARHGEF2 NPC2 DHX58 CCRL2 ACOD1 C5AR1 LGALS9 ARHGAP31 SLC15A3 ICAM1 KMO VASP TMBIM1 LAPTM5 TICAM1 EHBP1L1 NFKB1 PML GRN CTSZ
LILRB4 TMEM127 NCF2 PTGS2 TNFAIP2 ELF4 SERPINB2 PILRA LACTB TLR8 TOM1 CD40 LAMP1 GM2A TNFRSF14 FCGRT PARP12 CD274 IER3 LCP2 GBP2 MAPKAPK2 IL15RA LGMN CTSD
CD14 SOCS3 NIPAL4 LYN STX11 ADORA2A RHOG MMP9 GPR132 IRF5 RNASE1 VSIG4 MOB3C CHST11 COXFA4L3 USP12 MX2 NOD2 SIRPA CHMP4B PLEKHO1 CXCL3 MGAT1 OSCAR OASL
ARAP1 AMPD3 ADA2 CTSS PSAP ZC3H12A IL1B IRAK2 NFKB2 CREG1 IL10RA MYO9B SLC43A2 FLVCR2 HCK EHD1 CD163 THEMIS2 LILRB2 CD68 IFNGR2 MAP2K3 FCER1G SLC2A6 CCR1
